microRNA set: Clone Cells
Species: Homo sapiens
Database: miEAA, miRWalk Organs mature

microRNAs (2):
- hsa-miR-196a-5p
- hsa-miR-199b-5p
